HMDB Metabolites of Enzymes
Organism: Homo sapiens
Source: Harmonizome
Biomolecular interactions between metabolites and proteins, such as processing enzymes, curated from literature

AKR1C1, AKR1C2, AKR1C3 (5alpha-Pregnan-20alpha-ol-3-one; A corticosteroid hormone that has formula C21H34O2. (Chemical Entities of Biological Interest Ontology, CHEBI_81469))
CDK1, CDK2, CDK5, MAPK1 (Olomoucine)
CYP2C19, SLC15A1, SLC15A2, SLC22A6 (Amoxicillin; A penicillin in which the substituent at position 6 of the penam ring is a 2-amino-2-(4-hydroxyphenyl)acetamido group. (Chemical Entities of Biological Interest Ontology, CHEBI_2676))
BCHE, CYP1A2, CYP2B6 (Malathion; A diester that is butanedioate substituted by a (dimethoxyphosphorothioyl)sulfanediyl group at position 2. (Chemical Entities of Biological Interest Ontology, CHEBI_6651))
ADA, PNP (Deoxyinosine)
ACHE, BCHE, CYP3A4 (Pyridostigmine)
CYP1B1, XDH (Procarbazine)
CINP, ELOVL1, HSD17B12 (3-hydroxyoctadecanoyl-CoA; A 3-hydroxy fatty acyl-CoA that results from the formal condensation of the thiol group of coenzyme A with the carboxy group of 3-hydroxyoctadecanoic acid. (Chemical Entities of Biological Interest Ontology, CHEBI_50583))
ADRA1B, SLC6A3 (Lisdexamfetamine)
ALDH1A3, ALDH3A1, ALDH3B1, ALDH3B2 (Trichloroacetic acid; A monocarboxylic acid that is acetic acid in which all three methyl hydrogens are substituted by chlorine. (Chemical Entities of Biological Interest Ontology, CHEBI_30956))
ADRA1A (Metaraminol)
PNP, PYGL (Purine; A heterobicyclic aromatic organic compound comprising a pyrimidine ring fused to an imidazole ring; the parent compound of the purines. (Chemical Entities of Biological Interest Ontology, CHEBI_35584))
ALDH6A1, MCEE, MMUT, PCCA, PCCB (Methylmalonyl-CoA; A member of the class of malonyl-CoAs that is malonyl-CoA carrying a methyl group on the malony side chain. (Chemical Entities of Biological Interest Ontology, CHEBI_16625))
PRSS1, PRSS2 (Benzylamine; A primary amine compound having benzyl as the N-substituent. It has been isolated from Moringa oleifera (horseradish tree). (Chemical Entities of Biological Interest Ontology, CHEBI_40538))
CYP2E1, CYP3A4, NPR1 (Isosorbide Dinitrate; A glucitol derivative that has formula C6H8N2O8. (Chemical Entities of Biological Interest Ontology, CHEBI_6061))
HRH1 (Methdilazine)
ENPP2 (LysoPE(22:0/0:0))
ACOX1, ACOX3, HADHA ((2E,6Z,9Z,12Z,15Z,18Z)-Tetracosahexa-2,6,9,12,15,18-enoyl-CoA; An organic molecule that has formula C45H70N7O17P3S. (Chemical Entities of Biological Interest Ontology, CHEBI_80481))
ACE, MME (Candoxatril; The 2,3-dihydro-1H-inden-5-yl ester of the active enantiomer of candoxatrilat. Candoxatril is an orally active prodrug of candoxatrilat, a potent neutral endopeptidase (NEP, neprilysin) inhibitor used in the treatment of chronic heart failure. (Chemical Entities of Biological Interest Ontology, CHEBI_3353))
CYP3A4, CYP3A5, PDE5A, PDE6G, PDE6H (Vardenafil; The sulfonamide resulting from formal condensation of the sulfo group of 4-ethoxy-3-(5-methyl-7-propylimidazo[5,1-f][1,2,4]triazin-4(1H)-one-2-yl)benzenesulfonic acid and the secondary amino group of 4-ethylpiperazine. (Chemical Entities of Biological Interest Ontology, CHEBI_46295))
ACSL1 (Hexacosanoyl-CoA; A very long-chain fatty acyl-CoA that results from the formal condensation of the thiol group of coenzyme A with the carboxy group of hexacosanoic (cerotic) acid.. (Chemical Entities of Biological Interest Ontology, CHEBI_52966))
CYP1A1, CYP1A2 (Thiabendazole; A member of the class of benzimidazoles carrying a 1,3-thiazol-4-yl substituent at position 2. A mainly post-harvest fungicide used to control a wide range of diseases including Aspergillus, Botrytis, Cladosporium and Fusarium. (Chemical Entities of Biological Interest Ontology, CHEBI_45979))
ACOT1, ACOT2, ACOT4, ACOT7, CYP2U1 (Docosahexaenoic acid; Any C22 polyunsaturated fatty acid containing six double bonds. (Chemical Entities of Biological Interest Ontology, CHEBI_36005))
HRH1, SLC22A6 (Bromodiphenhydramine)
GNRHR (Degarelix)
CYP19A1, CYP2E1, CYP3A4 (Econazole; A racemate composed of equimolar amounts of (R)- and (S)-econazole. Used (as its nitrate salt) to treat skin infections such as athlete's foot, jock itch, ringworm and other fungal skin infections. (Chemical Entities of Biological Interest Ontology, CHEBI_4754))
APOH, CRLS1, LCLAT1 (CL(20:4(8Z,11Z,14Z,17Z)/20:3(5Z,8Z,11Z)/18:2(9Z,12Z)/16:1(9Z)))
GLYAT, GLYATL1, GLYATL2, GLYATL3 (N-[(3a,5b,7a,12a)-3,7-dihydroxy-24-oxo-12-(sulfooxy)cholan-24-yl]-Glycine)
CDIPT, CDS1, CDS2, PGS1 (CDP-DG(16:0/20:4(8Z,11Z,14Z,17Z)))
PDE3A, PDE4A, PDE4B, PDE4C, PDE4D (Ibudilast)
